Mesenchymal cells, Digit tip
Mus musculus, singleCellBase

Papers: Acquisition of a Unique Mesenchymal Precursor-like Blastema State Underlies Successful Adult Mammalian Digit Tip Regeneration
Tissue: Digit tip

Markers, PMID 31902657 (3):
Pdgfra, Pdgfrb, Prrx2
